Pathway: gluconeogenesis
Species: Homo sapiens
Database: Biocyc, Enrichment Map gene sets
Identifier: PWY66-399

Genes (24):
ALDOA, ALDOB, ALDOC, BPGM, ENO1, ENO2, ENO3, FBP1, FBP2, G6PC1, G6PC2, G6PC3, GAPDH, GAPDHS, GPI, MDH1, MDH2, PC, PCK1, PGAM1, PGAM2, PGK1, PGK2, TPI1
